TMEM9 (Homo sapiens): relations recorded in curated interaction databases

TMEM9 interacts with AAAS (BioGRID) [PMID 33961781]; ABCD1 (BioGRID) [PMID 33961781]; ACAD9 (BioGRID) [PMID 33961781]; ADGRL3 (BioGRID) [PMID 33961781]; AGPAT5 (BioGRID) [PMID 33961781]; ALG5 (BioGRID) [PMID 33961781]; ANKLE2 (BioGRID) [PMID 33961781]; APEX1 (BioGRID) [PMID 28986522]; ARFGEF1 (BioGRID) [PMID 33961781]; ARFGEF2 (BioGRID) [PMID 33961781]; ATP13A2 (BioGRID) [PMID 33961781]; ATP13A3 (BioGRID) [PMID 33961781]; ATP1A3 (BioGRID) [PMID 33961781]; ATP6V0C (IntAct/BioGRID) [PMID 32296183]; ATR (BioGRID) [PMID 33961781]; AURKB (BioGRID) [PMID 33961781]; B3GAT1 (BioGRID) [PMID 34079125]; BCAP31 (BioGRID) [PMID 34079125]; BNIP1 (BioGRID) [PMID 33961781]; C2CD2 (BioGRID) [PMID 33961781]; C2CD2L (IntAct/BioGRID) [PMID 32296183]; CA9 (BioGRID) [PMID 28692057]; CCDC107 (BioGRID) [PMID 33961781]; CD1A (BioGRID) [PMID 33961781]; CD3E (BioGRID) [PMID 33961781].
TMEM9 interacts with CDC6 (BioGRID) [PMID 33961781]; CFTR (IntAct) [PMID 36012204]; CKAP4 (BioGRID) [PMID 34079125]; CLCN3 (BioGRID) [PMID 33961781]; CLCN4 (BioGRID) [PMID 33961781]; CLCN5 (BioGRID) [PMID 33961781]; CLDN1 (IntAct/BioGRID) [PMID 32296183]; CLDN10 (IntAct/BioGRID) [PMID 32296183]; CLEC2B (BioGRID) [PMID 33961781]; CLEC2D (BioGRID) [PMID 33961781]; CLEC4E (BioGRID) [PMID 33961781]; CXCR4 (BioGRID) [PMID 33961781]; CYP2C18 (BioGRID) [PMID 33961781]; DAB2IP (BioGRID) [PMID 33961781]; DERL1 (BioGRID) [PMID 34079125]; DNM1 (BioGRID) [PMID 33961781]; DNM1L (BioGRID) [PMID 33961781]; DNM2 (BioGRID) [PMID 33961781]; DNM3 (BioGRID) [PMID 33961781]; DSTYK (BioGRID) [PMID 33961781]; DUOXA2 (BioGRID) [PMID 33961781]; ECSIT (BioGRID) [PMID 33961781]; ELOVL5 (BioGRID) [PMID 34079125]; EMD (BioGRID) [PMID 34079125]; EMP1 (IntAct/BioGRID) [PMID 32296183].
TMEM9 interacts with EPHA4 (BioGRID) [PMID 33961781]; ESYT2 (BioGRID) [PMID 33961781]; EYA2 (BioGRID) [PMID 27432908]; FAM118B (BioGRID) [PMID 33961781]; FAM8A1 (BioGRID) [PMID 33961781]; FANCD2 (BioGRID) [PMID 33961781]; FASTKD1 (BioGRID) [PMID 33961781]; FASTKD3 (BioGRID) [PMID 33961781]; FEM1A (BioGRID) [PMID 33961781]; FLVCR1 (BioGRID) [PMID 33961781]; FZD7 (BioGRID) [PMID 33961781]; GALNT6 (IntAct/BioGRID) [PMID 21988832]; GATB (BioGRID) [PMID 33961781]; GBF1 (BioGRID) [PMID 33961781]; GGA1 (BioGRID) [PMID 33961781]; GGCX (BioGRID) [PMID 33961781]; GJA3 (BioGRID) [PMID 33961781]; GJD3 (BioGRID) [PMID 34079125]; GLS (BioGRID) [PMID 33961781]; GOLGA5 (BioGRID) [PMID 33961781]; GOPC (BioGRID) [PMID 33961781]; GP1BB (BioGRID) [PMID 33961781]; GPD1L (BioGRID) [PMID 33961781]; GPR50 (BioGRID) [PMID 33961781]; GUF1 (BioGRID) [PMID 33961781].
TMEM9 interacts with HDHD5 (BioGRID) [PMID 33961781]; HEATR1 (BioGRID) [PMID 33961781]; HEATR6 (BioGRID) [PMID 33961781]; HNRNPH1 (BioGRID) [PMID 26760575]; HSD17B11 (BioGRID) [PMID 34079125]; HSD3B7 (BioGRID) [PMID 34079125]; HSPA12A (BioGRID) [PMID 33961781]; HUS1 (BioGRID) [PMID 33961781]; INTS2 (BioGRID) [PMID 33961781]; INTS4 (BioGRID) [PMID 33961781]; INTS7 (BioGRID) [PMID 33961781]; JAK1 (BioGRID) [PMID 33961781]; JPH1 (BioGRID) [PMID 33961781]; KCNN4 (BioGRID) [PMID 33961781]; KIDINS220 (BioGRID) [PMID 33961781]; KLRD1 (BioGRID) [PMID 33961781]; KNTC1 (BioGRID) [PMID 33961781]; KRAS (IntAct/BioGRID) [PMID 30194290]; LDLRAD1 (BioGRID) [PMID 33961781]; LGALS3 (BioGRID) [PMID 33961781]; LMBR1L (BioGRID) [PMID 31073040]; LNPK (BioGRID) [PMID 34079125]; LPAR1 (BioGRID) [PMID 33961781]; LPCAT2 (BioGRID) [PMID 33961781]; LRRC59 (BioGRID) [PMID 34079125].
TMEM9 interacts with LTN1 (BioGRID) [PMID 33961781]; MAD2L2 (BioGRID) [PMID 30022168, 33961781]; MDN1 (BioGRID) [PMID 33961781]; MON2 (BioGRID) [PMID 33961781]; MRPL12 (BioGRID) [PMID 22939629]; NDC1 (BioGRID) [PMID 33961781]; NDUFAF1 (BioGRID) [PMID 33961781]; NEK6 (BioGRID) [PMID 33961781]; NEK7 (BioGRID) [PMID 33961781]; NINJ2 (IntAct/BioGRID) [PMID 32296183]; NOCT (BioGRID) [PMID 33961781]; NOP9 (BioGRID) [PMID 33961781]; NRAS (IntAct/BioGRID) [PMID 30194290]; NUBPL (BioGRID) [PMID 33961781]; NUP205 (BioGRID) [PMID 33961781]; OGFOD3 (BioGRID) [PMID 33961781]; OMA1 (BioGRID) [PMID 33961781]; OPA3 (BioGRID) [PMID 33961781]; OSBPL8 (BioGRID) [PMID 33961781]; OXCT1 (BioGRID) [PMID 22939629]; OXSR1 (BioGRID) [PMID 33961781]; PCDHB3 (BioGRID) [PMID 33961781]; PDS5A (BioGRID) [PMID 33961781]; PDS5B (BioGRID) [PMID 33961781]; PDXDC1 (BioGRID) [PMID 33961781].
TMEM9 interacts with PGAP2 (IntAct/BioGRID) [PMID 32296183]; PIGN (BioGRID) [PMID 33961781]; PKMYT1 (BioGRID) [PMID 33961781]; PPT1 (BioGRID) [PMID 22939629]; PPTC7 (BioGRID) [PMID 33961781]; PRDX2 (BioGRID) [PMID 22939629]; PRKAG1 (BioGRID) [PMID 31900314]; PTPN1 (BioGRID) [PMID 32877691]; RAB29 (BioGRID) [PMID 33961781]; RAB3B (BioGRID) [PMID 33961781, 34079125]; RAB5C (BioGRID) [PMID 34079125]; RAB9A (BioGRID) [PMID 34079125]; RAC1 (BioGRID) [PMID 31871319]; RAC2 (BioGRID) [PMID 31871319]; RAC3 (BioGRID) [PMID 31871319]; RAD51C (BioGRID) [PMID 33961781]; RANBP6 (BioGRID) [PMID 33961781]; RHOA (BioGRID) [PMID 31871319]; RHOBTB3 (BioGRID) [PMID 33961781]; RHOC (BioGRID) [PMID 31871319]; RHOG (BioGRID) [PMID 31871319]; RHOU (BioGRID) [PMID 31871319]; RIF1 (BioGRID) [PMID 33961781]; RINT1 (BioGRID) [PMID 33961781]; RNF4 (BioGRID) [PMID 29180619].
TMEM9 interacts with RPN1 (BioGRID) [PMID 34079125]; RPN2 (BioGRID) [PMID 34079125]; RSPH14 (BioGRID) [PMID 33961781]; RUSF1 (BioGRID) [PMID 33961781]; S100A16 (BioGRID) [PMID 22939629]; SACM1L (BioGRID) [PMID 33961781]; SEC22B (BioGRID) [PMID 22939629]; SEC61B (BioGRID) [PMID 32788342, 34079125]; SEC62 (BioGRID) [PMID 34079125]; SEPTIN11 (BioGRID) [PMID 22939629]; SLC12A6 (BioGRID) [PMID 33961781]; SLC1A1 (BioGRID) [PMID 33961781]; SLC20A1 (BioGRID) [PMID 33961781]; SLC25A19 (BioGRID) [PMID 33961781]; SLC25A29 (BioGRID) [PMID 33961781]; SLC25A4 (BioGRID) [PMID 33961781]; SLC27A3 (BioGRID) [PMID 33961781]; SLC30A8 (IntAct/BioGRID) [PMID 32296183]; SORT1 (IntAct/BioGRID) [PMID 26496610]; SPRTN (BioGRID) [PMID 33567341]; SSR1 (BioGRID) [PMID 34079125]; ST7 (BioGRID) [PMID 29395067]; STEAP3 (BioGRID) [PMID 33961781]; STX10 (BioGRID) [PMID 33961781]; STX4 (BioGRID) [PMID 34079125].
TMEM9 interacts with STX5 (BioGRID) [PMID 33961781]; STX6 (IntAct/BioGRID) [PMID 32296183, 33961781]; STX7 (BioGRID) [PMID 34079125]; SYVN1 (BioGRID) [PMID 32614325, 33961781]; TAMM41 (BioGRID) [PMID 33961781]; TAP1 (BioGRID) [PMID 33961781]; TBRG4 (BioGRID) [PMID 33961781]; TFB2M (BioGRID) [PMID 33961781]; TGOLN2 (BioGRID) [PMID 35696571]; TM2D3 (BioGRID) [PMID 33961781]; TM9SF2 (BioGRID) [PMID 33961781]; TMEM140 (IntAct/BioGRID) [PMID 32296183]; TMEM17 (IntAct/BioGRID) [PMID 26638075]; TMEM216 (IntAct/BioGRID) [PMID 26638075]; TMEM230 (IntAct/HPRD) [PMID 16169070]; TMEM60 (IntAct/BioGRID) [PMID 32296183]; TMEM97 (BioGRID) [PMID 33961781]; TMEM9B (BioGRID) [PMID 33961781]; TMT1A (BioGRID) [PMID 34079125]; TNFAIP2 (BioGRID) [PMID 33961781]; TNFSF8 (BioGRID) [PMID 33961781]; TPCN1 (BioGRID) [PMID 33961781]; TRARG1 (BioGRID) [PMID 32296183]; TRDN (BioGRID) [PMID 33961781]; TRIM25 (BioGRID) [PMID 29117863].
TMEM9 interacts with TSC2 (BioGRID) [PMID 33961781]; TSPO (IntAct/BioGRID) [PMID 32296183]; TTC27 (BioGRID) [PMID 33961781]; TUBB3 (BioGRID) [PMID 33961781]; TUBGCP4 (BioGRID) [PMID 33961781]; TVP23C (BioGRID) [PMID 33961781]; UBE3C (BioGRID) [PMID 33961781]; UCKL1 (BioGRID) [PMID 33961781]; UFL1 (BioGRID) [PMID 33961781]; UGDH (BioGRID) [PMID 33961781]; UQCC1 (BioGRID) [PMID 33961781]; VMA21 (BioGRID) [PMID 22939629]; VMP1 (BioGRID) [PMID 33961781]; VPS29 (BioGRID) [PMID 22939629]; VPS50 (BioGRID) [PMID 33961781]; VPS52 (BioGRID) [PMID 33961781]; VPS53 (BioGRID) [PMID 33961781]; VTI1A (BioGRID) [PMID 33961781]; WFS1 (BioGRID) [PMID 33961781]; XPO5 (BioGRID) [PMID 33961781]; XPR1 (BioGRID) [PMID 33961781]; ZDHHC13 (BioGRID) [PMID 33961781]; ZDHHC17 (BioGRID) [PMID 33961781].